Organism: Caenorhabditis elegans
Source: WormBase phenotype annotations

Genes whose perturbation gives this phenotype (9):
- unc-25 (Glutamate decarboxylase;Glutamate decarboxylase 1): (allele) WBPaper00041877
- hlh-29 (BHLH domain-containing protein): (RNAi) WBPaper00029063
- qui-1 (Protein qui-1): (allele) WBPaper00062520
- exp-1 (Gamma-aminobutyric acid receptor exp-1): (allele) WBPaper00041877
- fig-1 (C6 domain-containing protein;ShKT domain-containing protein): (allele) WBPaper00062520
- hlh-28 (BHLH domain-containing protein): (RNAi) WBPaper00029063
- wrt-6 (Warthog protein 6 N-product): (allele) WBPaper00062520
- daf-7 (Dauer larva development regulatory growth factor daf-7): (allele) WBPaper00041877
- npr-1 (Neuropeptide receptor npr-1): (allele) WBPaper00003187; (RNAi) WBPaper00003995

Phenotype: bordering
Animals tend to accumulate at the thickest part of the bacterial lawn.
Identifier: WBPhenotype:0001820
Parent terms: is a foraging behavior variant; is a social behavior variant
